Organism: Mus musculus
Source: Mouse Genome Informatics, Mammalian Phenotype annotations of single-gene genotypes

Genes whose perturbation gives this phenotype (388):
- Zfp84: Zfp84<tm1b(KOMP)Wtsi>/Zfp84<tm1b(KOMP)Wtsi>
- Mbip: Mbip<em1(IMPC)J>/Mbip<+>
- Bnip2: Bnip2<tm1b(EUCOMM)Wtsi>/Bnip2<tm1b(EUCOMM)Wtsi>
- Chchd10 (coiled-coil-helix-coiled-coil-helix domain containing 10): Chchd10<em1(IMPC)H>/Chchd10<em1(IMPC)H>
- Mto1: Mto1<Gt(G019A03)Wrst>/Mto1<Gt(G019A03)Wrst> PMID:25506927
- Kcnc3: Kcnc3<em1(IMPC)Bay>/Kcnc3<em1(IMPC)Bay>
- Adamtsl5: Adamtsl5<tm1b(EUCOMM)Hmgu>/Adamtsl5<tm1b(EUCOMM)Hmgu>
- Fscn3: Fscn3<em1(IMPC)J>/Fscn3<em1(IMPC)J>
- Shc4: Shc4<em1(IMPC)J>/Shc4<em1(IMPC)J>
- Mettl5: Mettl5<em1(IMPC)Hmgu>/Mettl5<+>; Mettl5<em1(IMPC)Hmgu>/Mettl5<em1(IMPC)Hmgu>
- Ell2: Ell2<tm1a(EUCOMM)Wtsi>/Ell2<tm1a(EUCOMM)Wtsi>
- Nucb1: Nucb1<em1(IMPC)Mbp>/Nucb1<em1(IMPC)Mbp>
- Notch1: Notch1<tm1b(EUCOMM)Hmgu>/Notch1<+>
- Rnf208: Rnf208<em1(IMPC)Ccpcz>/Rnf208<em1(IMPC)Ccpcz>
- Dhx37: Dhx37<em1(IMPC)J>/Dhx37<+>
- Gbgt1: Gbgt1<tm1.1(KOMP)Vlcg>/Gbgt1<tm1.1(KOMP)Vlcg>
- Cbx5: Cbx5<tm1a(EUCOMM)Wtsi>/Cbx5<tm1a(EUCOMM)Wtsi>
- Cdk19: Cdk19<em1(IMPC)J>/Cdk19<+>
- Dnmt3a: Dnmt3a<tm1a(KOMP)Wtsi>/Dnmt3a<tm1a(KOMP)Wtsi>
- Gm7694: Gm7694<em1(IMPC)J>/Gm7694<em1(IMPC)J>
- Npepps: Npepps<em1(IMPC)Hmgu>/Npepps<em1(IMPC)Hmgu>
- Pgbd5: Pgbd5<em1(IMPC)Tcp>/Pgbd5<em1(IMPC)Tcp>
- Prss8: Prss8<tm1b(EUCOMM)Hmgu>/Prss8<+>
- Nup35: Nup35<tm1b(EUCOMM)Wtsi>/Nup35<+>
- Rab32: Rab32<tm1b(KOMP)Wtsi>/Rab32<+>
- Zdhhc22: Zdhhc22<em1(IMPC)J>/Zdhhc22<em1(IMPC)J>
- Slc17a1: Slc17a1<em1(IMPC)J>/Slc17a1<em1(IMPC)J>
- Ewsr1: Ewsr1<tm1b(EUCOMM)Wtsi>/Ewsr1<+>
- Pkn3: Pkn3<tm1.1(KOMP)Vlcg>/Pkn3<tm1.1(KOMP)Vlcg>
- Aff4: Aff4<em1(IMPC)Mbp>/Aff4<+>
- Zfp74: Zfp74<em1(IMPC)J>/Zfp74<em1(IMPC)J>
- Mcl1 (myeloid cell leukemia sequence 1): Mcl1<em1(IMPC)Mbp>/Mcl1<+>
- Eid2b: Eid2b<em1(IMPC)J>/Eid2b<+>
- Dclk1: Dclk1<tm1a(EUCOMM)Wtsi>/Dclk1<tm1a(EUCOMM)Wtsi>; Dclk1<tm1a(EUCOMM)Wtsi>/Dclk1<+>
- Vps9d1: Vps9d1<tm1b(KOMP)Wtsi>/Vps9d1<tm1b(KOMP)Wtsi>
- Grik5: Grik5<em1(IMPC)Mbp>/Grik5<em1(IMPC)Mbp>
- Tmem72 (transmembrane protein 72): Tmem72<tm1b(KOMP)Wtsi>/Tmem72<tm1b(KOMP)Wtsi>
- Tg (thyroglobulin): Tg<em1(IMPC)J>/Tg<em1(IMPC)J>
- Rxylt1: Rxylt1<em1(IMPC)J>/Rxylt1<+>
- Agbl2 (ATP/GTP binding protein-like 2): Agbl2<em1(IMPC)H>/Agbl2<em1(IMPC)H>
- Ttc28: Ttc28<tm1b(EUCOMM)Hmgu>/Ttc28<tm1b(EUCOMM)Hmgu>
- Sec31a: Sec31a<em3(IMPC)H>/Sec31a<+>
- Nelfe (negative elongation factor complex member E, Rdbp): Nelfe<tm1a(EUCOMM)Wtsi>/Nelfe<+>
- Espnl: Espnl<tm1b(KOMP)Wtsi>/Espnl<tm1b(KOMP)Wtsi>
- Il1r2: Il1r2<tm1a(EUCOMM)Wtsi>/Il1r2<tm1a(EUCOMM)Wtsi>
- Plag1: Plag1<em1(IMPC)Hmgu>/Plag1<em1(IMPC)Hmgu>
- Cyp2c23: Cyp2c23<tm1b(EUCOMM)Hmgu>/Cyp2c23<tm1b(EUCOMM)Hmgu>
- Mcidas (multiciliate differentiation and DNA synthesis associated cell cycle protein): Mcidas<em2(IMPC)Tcp>/Mcidas<em2(IMPC)Tcp>
- Trmt2b (TRM2 tRNA methyltransferase 2B): Trmt2b<em1(IMPC)J>/Y
- Syne2: Syne2<em1(IMPC)J>/Syne2<em1(IMPC)J>
- Gpa33: Gpa33<tm2b(KOMP)Wtsi>/Gpa33<tm2b(KOMP)Wtsi>
- Pls3: Pls3<tm1a(EUCOMM)Wtsi>/Y
- Srsf6: Srsf6<em1(IMPC)J>/Srsf6<+>
- Srbd1: Srbd1<em1(IMPC)J>/Srbd1<+>
- Adnp2: Adnp2<em3(IMPC)Tcp>/Adnp2<em3(IMPC)Tcp>
- Brd3: Brd3<em1(IMPC)J>/Brd3<em1(IMPC)J>
- Ncoa1: Ncoa1<tm1.1(KOMP)Vlcg>/Ncoa1<tm1.1(KOMP)Vlcg>
- Pttg1: Pttg1<tm1b(EUCOMM)Wtsi>/Pttg1<tm1b(EUCOMM)Wtsi>
- Fdx1: Fdx1<tm1b(EUCOMM)Wtsi>/Fdx1<+>
- Ccdc28a: Ccdc28a<tm3b(EUCOMM)Wtsi>/Ccdc28a<tm3b(EUCOMM)Wtsi>
- Cited4: Cited4<tm1.1(KOMP)Vlcg>/Cited4<tm1.1(KOMP)Vlcg>
- Unkl: Unkl<em1(IMPC)J>/Unkl<em1(IMPC)J>
- Syn3: Syn3<tm1.1(KOMP)Vlcg>/Syn3<tm1.1(KOMP)Vlcg>
- Sox14: Sox14<em1(IMPC)Ccpcz>/Sox14<em1(IMPC)Ccpcz>
- Spink12: Spink12<em1(IMPC)J>/Spink12<em1(IMPC)J>
- Tmem17 (transmembrane protein 17): Tmem17<em1(IMPC)Kmpc>/Tmem17<+>
- Art4: Art4<tm1a(KOMP)Wtsi>/Art4<tm1a(KOMP)Wtsi>
- Fbxo28: Fbxo28<em1(IMPC)Mhzh>/Fbxo28<+>
- Acnat2: Acnat2<em1(IMPC)Hmgu>/Acnat2<+>
- Ap5s1: Ap5s1<em1(IMPC)J>/Ap5s1<em1(IMPC)J>
- Gena185: Gena185/Gena185<+>
- Oscar: Oscar<tm1b(KOMP)Wtsi>/Oscar<tm1b(KOMP)Wtsi>
- Nphp3: Nphp3<em1(IMPC)J>/Nphp3<+>
- Tnfrsf1a: Tnfrsf1a<tm2b(EUCOMM)Wtsi>/Tnfrsf1a<tm2b(EUCOMM)Wtsi>
- Comt: Comt<tm1b(EUCOMM)Wtsi>/Comt<tm1b(EUCOMM)Wtsi>
- Pkmyt1: Pkmyt1<em1(IMPC)J>/Pkmyt1<+>
- Ik (IK cytokine): Ik<em2(IMPC)Kmpc>/Ik<+>
- Plcb4: Plcb4<tm1b(EUCOMM)Wtsi>/Plcb4<tm1b(EUCOMM)Wtsi>
- Snx12: Snx12<em1(IMPC)J>/Snx12<em1(IMPC)J>
- 4921536K21Rik: 4921536K21Rik<tm1a(KOMP)Wtsi>/4921536K21Rik<tm1a(KOMP)Wtsi>
- Taco1: Taco1<em1(IMPC)J>/Taco1<+>
- Rspo1: Rspo1<tm1.1(KOMP)Vlcg>/Rspo1<tm1.1(KOMP)Vlcg>
- Zftraf1: Zftraf1<em1(IMPC)H>/Zftraf1<em1(IMPC)H>
- Slc25a24: Slc25a24<tm1b(KOMP)Wtsi>/Slc25a24<tm1b(KOMP)Wtsi>
- Stx3: Stx3<tm1.1(KOMP)Vlcg>/Stx3<+>
- Galk2: Galk2<tm1b(EUCOMM)Hmgu>/Galk2<tm1b(EUCOMM)Hmgu>
- Tango2: Tango2<em1(IMPC)Bay>/Tango2<em1(IMPC)Bay>
- Cd55b: Cd55b<tm1a(KOMP)Wtsi>/Cd55b<tm1a(KOMP)Wtsi>
- Abca16: Abca16<em1(IMPC)J>/Abca16<em1(IMPC)J>
- Lyplal1: Lyplal1<tm1b(KOMP)Wtsi>/Lyplal1<tm1b(KOMP)Wtsi>
- Nrbp1: Nrbp1<tm3b(EUCOMM)Wtsi>/Nrbp1<+>
- A1cf (APOBEC1 complementation factor): A1cf<tm1b(EUCOMM)Hmgu>/A1cf<tm1b(EUCOMM)Hmgu>
- Slc30a4: Slc30a4<em1(IMPC)Tcp>/Slc30a4<em1(IMPC)Tcp>
- Fbxo47: Fbxo47<tm1a(EUCOMM)Wtsi>/Fbxo47<+>
- Pianp (PILR alpha associated neural protein): Pianp<tm1d(KOMP)Wtsi>/Pianp<tm1d(KOMP)Wtsi> PMID:31511635
- Lrmda: Lrmda<tm1e(EUCOMM)Wtsi>/Lrmda<tm1e(EUCOMM)Wtsi>
- Tnks2: Tnks2<tm1b(KOMP)Wtsi>/Tnks2<tm1b(KOMP)Wtsi>
- Armh3: Armh3<tm1a(EUCOMM)Wtsi>/Armh3<+>
- Tsen54: Tsen54<em1(IMPC)J>/Tsen54<+>
- Stimate: Stimate<tm2b(KOMP)Wtsi>/Stimate<tm2b(KOMP)Wtsi>
- Trpm6: Trpm6<tm1b(KOMP)Wtsi>/Trpm6<+>
- Rnaset2b: Rnaset2b<tm1b(EUCOMM)Hmgu>/Rnaset2b<tm1b(EUCOMM)Hmgu>
- Il15: Il15<tm1b(EUCOMM)Hmgu>/Il15<tm1b(EUCOMM)Hmgu>
- Fgf17: Fgf17<em1(IMPC)H>/Fgf17<em1(IMPC)H>
- Ccl28: Ccl28<em1(IMPC)Ccpcz>/Ccl28<em1(IMPC)Ccpcz>
- U2af1: U2af1<em1(IMPC)J>/U2af1<+>
- Thoc3: Thoc3<em1(IMPC)J>/Thoc3<+>
- Lats1: Lats1<em1(IMPC)H>/Lats1<em1(IMPC)H>
- Hsp90aa1: Hsp90aa1<tm1(KOMP)Wtsi>/Hsp90aa1<tm1(KOMP)Wtsi>
- Tigd3: Tigd3<em1(IMPC)J>/Tigd3<em1(IMPC)J>
- Dop1b (DOP1 leucine zipper like protein B): Dop1b<tm1a(EUCOMM)Wtsi>/Dop1b<tm1a(EUCOMM)Wtsi>
- Ube2w (ubiquitin-conjugating enzyme E2W (putative)): Ube2w<tm1b(EUCOMM)Wtsi>/Ube2w<tm1b(EUCOMM)Wtsi>
- Npc1: Npc1<tm1Tacf>/Npc1<tm1Tacf> PMID:28167839
- Etfa: Etfa<em1(IMPC)J>/Etfa<+>
- F10: F10<tm1b(EUCOMM)Hmgu>/F10<+>
- Acad11: Acad11<em1(IMPC)J>/Acad11<em1(IMPC)J>
- Rbpj: Rbpj<tm1b(EUCOMM)Hmgu>/Rbpj<+>
- Ccdc85a (coiled-coil domain containing 85A): Ccdc85a<em1(IMPC)J>/Ccdc85a<em1(IMPC)J>
- Hook3: Hook3<tm1b(NCOM)Mfgc>/Hook3<tm1b(NCOM)Mfgc>
- Brd4 (bromodomain containing 4): Brd4<tm1b(EUCOMM)Wtsi>/Brd4<+>
- Spats2: Spats2<em1(IMPC)J>/Spats2<em1(IMPC)J>
- Tm4sf5: Tm4sf5<em1(IMPC)Kmpc>/Tm4sf5<em1(IMPC)Kmpc>
- Fam161a: Fam161a<tm1b(KOMP)Wtsi>/Fam161a<tm1b(KOMP)Wtsi>
- Ift56 (intraflagellar transport 56): Ift56<em1(IMPC)J>/Ift56<+>
- Postn: Postn<tm1.1(KOMP)Vlcg>/Postn<tm1.1(KOMP)Vlcg>
- Slc24a5: Slc24a5<tm1b(KOMP)Mbp>/Slc24a5<tm1b(KOMP)Mbp>
- Fsd2: Fsd2<em1(IMPC)Mbp>/Fsd2<em1(IMPC)Mbp>
- Fbxw9: Fbxw9<tm1b(EUCOMM)Wtsi>/Fbxw9<+>
- Efr3b: Efr3b<em1(IMPC)Mbp>/Efr3b<em1(IMPC)Mbp>
- Cnot10: Cnot10<em1(IMPC)J>/Cnot10<+>
- Rab8a: Rab8a<em1(IMPC)J>/Rab8a<+>
- Bag3: Bag3<tm1a(EUCOMM)Hmgu>/Bag3<+>
- Mmd: Mmd<em1(IMPC)Hmgu>/Mmd<em1(IMPC)Hmgu>
- Ppm1n (protein phosphatase, Mg2+/Mn2+ dependent, 1N (putative)): Ppm1n<em1(IMPC)Mbp>/Ppm1n<em1(IMPC)Mbp>
- Csnk1g1: Csnk1g1<em1(IMPC)J>/Csnk1g1<em1(IMPC)J>
- Ror2: Ror2<em1(IMPC)Mbp>/Ror2<+>
- Slc5a5: Slc5a5<tm1b(KOMP)Wtsi>/Slc5a5<tm1b(KOMP)Wtsi>
- Tfpi2: Tfpi2<em1(IMPC)Kmpc>/Tfpi2<em1(IMPC)Kmpc>
- Slc29a1: Slc29a1<tm2b(NCOM)Mfgc>/Slc29a1<tm2b(NCOM)Mfgc>
- Acox1: Acox1<em1(IMPC)Bay>/Acox1<em1(IMPC)Bay>
- Pla2g2f: Pla2g2f<em1(IMPC)Ccpcz>/Pla2g2f<em1(IMPC)Ccpcz>
- Slc39a10: Slc39a10<em1(IMPC)J>/Slc39a10<+>
- Setdb2: Setdb2<tm1a(KOMP)Wtsi>/Setdb2<tm1a(KOMP)Wtsi>
- Ubxn7: Ubxn7<tm1b(EUCOMM)Wtsi>/Ubxn7<+>
- Slc20a2: Slc20a2<tm1a(EUCOMM)Wtsi>/Slc20a2<+>
- Ltbp3: Ltbp3<em1(IMPC)Ccpcz>/Ltbp3<em1(IMPC)Ccpcz>
- Iigp1c: Iigp1c<em1(IMPC)Hmgu>/Iigp1c<em1(IMPC)Hmgu>
- Tecrl: Tecrl<em1(IMPC)J>/Tecrl<em1(IMPC)J>
- Znhit2: Znhit2<em1(IMPC)J>/Znhit2<+>
- Fam227b (family with sequence similarity 227, member B): Fam227b<em1(IMPC)Ccpcz>/Fam227b<em1(IMPC)Ccpcz>
- Ccdc134: Ccdc134<tm1a(KOMP)Wtsi>/Ccdc134<+>
- Gmnc: Gmnc<tm1b(KOMP)Wtsi>/Gmnc<+>
- Tent5c: Tent5c<tm1b(KOMP)Wtsi>/Tent5c<+>
- Zfp871 (zinc finger protein 871): Zfp871<tm1b(EUCOMM)Wtsi>/Zfp871<+>
- Dlg4: Dlg4<tm1.1Tdoi>/Dlg4<tm1.1Tdoi> PMID:23268962
- Abcc9 (ATP-binding cassette, sub-family C member 9): Abcc9<em1(IMPC)H>/Abcc9<+>
- Eif4b: Eif4b<em1(IMPC)J>/Eif4b<+>
- Ccdc50: Ccdc50<tm1b(EUCOMM)Hmgu>/Ccdc50<tm1b(EUCOMM)Hmgu>
- Camsap1: Camsap1<em1(IMPC)J>/Camsap1<+>
- Tram2 (translocating chain-associating membrane protein 2): Tram2<tm1a(KOMP)Wtsi>/Tram2<tm1a(KOMP)Wtsi>
- Chp2: Chp2<tm1b(KOMP)Mbp>/Chp2<+>
- Ldlr: Ldlr<tm1Her>/Ldlr<tm1Her> PMID:18466986; Ldlr<tm1b(EUCOMM)Wtsi>/Ldlr<tm1b(EUCOMM)Wtsi>
- Cib1: Cib1<tm1b(EUCOMM)Hmgu>/Cib1<tm1b(EUCOMM)Hmgu>
- Gtpbp10: Gtpbp10<tm1b(KOMP)Mbp>/Gtpbp10<tm1b(KOMP)Mbp>
- Golph3: Golph3<em1(IMPC)Tcp>/Golph3<em1(IMPC)Tcp>
- Vps51: Vps51<tm1a(KOMP)Wtsi>/Vps51<+>
- Limd1: Limd1<em1(IMPC)H>/Limd1<em1(IMPC)H>
- Abtb2: Abtb2<tm1a(KOMP)Wtsi>/Abtb2<tm1a(KOMP)Wtsi>
- Rab3gap1: Rab3gap1<em1(IMPC)J>/Rab3gap1<em1(IMPC)J>
- Ogdh: Ogdh<tm1e(KOMP)Wtsi>/Ogdh<+>
- Bmp4: Bmp4<tm1b(EUCOMM)Hmgu>/Bmp4<+>
- Tspan9: Tspan9<em1(IMPC)J>/Tspan9<em1(IMPC)J>
- Dcp1b: Dcp1b<em1(IMPC)J>/Dcp1b<em1(IMPC)J>
- Prkra: Prkra<em1(IMPC)H>/Prkra<em1(IMPC)H>
- Arrb2: Arrb2<tm1.1(KOMP)Vlcg>/Arrb2<tm1.1(KOMP)Vlcg>
- Gyg1: Gyg1<tm1b(KOMP)Wtsi>/Gyg1<+>
- Acsbg2: Acsbg2<tm1a(EUCOMM)Wtsi>/Acsbg2<tm1a(EUCOMM)Wtsi>
- Papolg: Papolg<em1(IMPC)J>/Papolg<+>
- Ptp4a2 (protein tyrosine phosphatase 4a2): Ptp4a2<em1(IMPC)Tcp>/Ptp4a2<em1(IMPC)Tcp>
- Pcdhb9: Pcdhb9<em1(IMPC)J>/Pcdhb9<em1(IMPC)J>
- Taf13: Taf13<em1(IMPC)J>/Taf13<+>
- Usp19: Usp19<Gt(XG128)Byg>/Usp19<Gt(XG128)Byg> PMID:26048142
- Dennd5b: Dennd5b<em1(IMPC)Tcp>/Dennd5b<em1(IMPC)Tcp>
- Vps13b: Vps13b<em1(IMPC)Tcp>/Vps13b<em1(IMPC)Tcp>
- Slc13a5: Slc13a5<tm1b(EUCOMM)Hmgu>/Slc13a5<tm1b(EUCOMM)Hmgu>
- Ghrhr: Ghrhr<tm1.1(KOMP)Vlcg>/Ghrhr<tm1.1(KOMP)Vlcg>
- Pitx2: Pitx2<tm1b(EUCOMM)Wtsi>/Pitx2<+>
- Ash1l: Ash1l<tm2b(EUCOMM)Hmgu>/Ash1l<+>
- Klhl18 (kelch-like 18): Klhl18<tm1a(KOMP)Wtsi>/Klhl18<tm1a(KOMP)Wtsi>
- Nfkbil1: Nfkbil1<tm1a(KOMP)Wtsi>/Nfkbil1<tm1a(KOMP)Wtsi>
- Pole3: Pole3<em1(IMPC)J>/Pole3<+>
- Nodal: Nodal<tm1b(EUCOMM)Wtsi>/Nodal<+>
- Chd1: Chd1<tm1b(KOMP)Wtsi>/Chd1<+>
- Qsox1: Qsox1<em1(IMPC)Kmpc>/Qsox1<em1(IMPC)Kmpc>
- Neurod2: Neurod2<em1(IMPC)Hmgu>/Neurod2<em1(IMPC)Hmgu>
- Ap4e1 (adaptor-related protein complex AP-4, epsilon 1): Ap4e1<tm1b(KOMP)Wtsi>/Ap4e1<tm1b(KOMP)Wtsi>
- Ehmt1: Ehmt1<tm1b(EUCOMM)Hmgu>/Ehmt1<+>
- Alk: Alk<tm2.1Ics>/Alk<+> PMID:24811761
- Golt1b: Golt1b<tm1b(EUCOMM)Wtsi>/Golt1b<tm1b(EUCOMM)Wtsi>
- Cps1: Cps1<em1(IMPC)H>/Cps1<+>
- Esrra: Esrra<tm1.1(KOMP)Vlcg>/Esrra<tm1.1(KOMP)Vlcg>
- Ttbk1: Ttbk1<em1(IMPC)J>/Ttbk1<em1(IMPC)J>
- Mcm4: Mcm4<tm1b(KOMP)Mbp>/Mcm4<+>
- Arv1: Arv1<em1(IMPC)J>/Arv1<em1(IMPC)J>
- Dmgdh: Dmgdh<tm1a(KOMP)Wtsi>/Dmgdh<tm1a(KOMP)Wtsi>
- Macroh2a2: Macroh2a2<em1(IMPC)Hmgu>/Macroh2a2<em1(IMPC)Hmgu>
- Tenm4: Tenm4<em1(IMPC)Tcp>/Tenm4<em1(IMPC)Tcp>
- Nsl1: Nsl1<em1(IMPC)J>/Nsl1<+>
- Serpina3i: Serpina3i<em1(IMPC)J>/Serpina3i<em1(IMPC)J>
- Ahcy: Ahcy<tm1b(EUCOMM)Hmgu>/Ahcy<+>
- Ints3: Ints3<em1(IMPC)J>/Ints3<+>
- Nkpd1: Nkpd1<em1(IMPC)J>/Nkpd1<em1(IMPC)J>
- Ndfip2: Ndfip2<tm1b(EUCOMM)Hmgu>/Ndfip2<tm1b(EUCOMM)Hmgu>
- Pla2g4e: Pla2g4e<tm2b(EUCOMM)Hmgu>/Pla2g4e<tm2b(EUCOMM)Hmgu>
- Amigo2: Amigo2<em1(IMPC)J>/Amigo2<em1(IMPC)J>
- Tspoap1: Tspoap1<em1(IMPC)H>/Tspoap1<em1(IMPC)H>
- Zfp146: Zfp146<em1(IMPC)J>/Zfp146<em1(IMPC)J>
- Lurap1: Lurap1<em1(IMPC)J>/Lurap1<em1(IMPC)J>
- Tep1: Tep1<tm1b(NCOM)Mfgc>/Tep1<tm1b(NCOM)Mfgc>
- Bach2: Bach2<tm1b(EUCOMM)Wtsi>/Bach2<tm1b(EUCOMM)Wtsi>
- Map7d1: Map7d1<em1(IMPC)J>/Map7d1<+>
- Ccdc90b: Ccdc90b<em1(IMPC)J>/Ccdc90b<em1(IMPC)J>
- Iqgap1: Iqgap1<tm1b(EUCOMM)Wtsi>/Iqgap1<tm1b(EUCOMM)Wtsi>
- Maf: Maf<em1(IMPC)Mbp>/Maf<+>
- Cbx2: Cbx2<tm1b(KOMP)Wtsi>/Cbx2<+>
- Thap1: Thap1<em1(IMPC)J>/Thap1<+>
- Rnf168: Rnf168<em1(IMPC)H>/Rnf168<em1(IMPC)H>; Rnf168<tm2b(EUCOMM)Hmgu>/Rnf168<tm2b(EUCOMM)Hmgu>
- Camk1d: Camk1d<em1(IMPC)Mbp>/Camk1d<em1(IMPC)Mbp>
- Lamc3: Lamc3<tm1a(KOMP)Wtsi>/Lamc3<tm1a(KOMP)Wtsi>
- Ttll7: Ttll7<em1(IMPC)J>/Ttll7<em1(IMPC)J>
- Zfp202: Zfp202<em1(IMPC)J>/Zfp202<em1(IMPC)J>
- Cd200: Cd200<tm1a(KOMP)Wtsi>/Cd200<tm1a(KOMP)Wtsi>
- Snx14: Snx14<em1(IMPC)H>/Snx14<+>
- Slc9a9: Slc9a9<em1(IMPC)J>/Slc9a9<em1(IMPC)J>
- Ndufa8: Ndufa8<tm1a(EUCOMM)Hmgu>/Ndufa8<+>
- Orc1: Orc1<tm1a(KOMP)Wtsi>/Orc1<+>
- Grm7: Grm7<em1(IMPC)H>/Grm7<em1(IMPC)H>
- Dmwd: Dmwd<em1(IMPC)J>/Dmwd<em1(IMPC)J>
- Lsm1: Lsm1<tm1b(EUCOMM)Hmgu>/Lsm1<+>
- Naa10: Naa10<em1(IMPC)Mbp>/Naa10<em1(IMPC)Mbp>
- Mylip: Mylip<tm1.1(KOMP)Vlcg>/Mylip<tm1.1(KOMP)Vlcg>
- Atp8b1 (ATPase, class I, type 8B, member 1): Atp8b1<em1(IMPC)Tcp>/Atp8b1<em1(IMPC)Tcp>
- Sfxn5: Sfxn5<tm1b(EUCOMM)Hmgu>/Sfxn5<+>
- Abhd15: Abhd15<tm1b(KOMP)Wtsi>/Abhd15<tm1b(KOMP)Wtsi>
- Tvp23b: Tvp23b<em1(IMPC)J>/Tvp23b<em1(IMPC)J>
- Pitx3: Pitx3<tm1.1(KOMP)Vlcg>/Pitx3<tm1.1(KOMP)Vlcg>
- Defb14: Defb14<tm1b(KOMP)Wtsi>/Defb14<tm1b(KOMP)Wtsi>
- Vgf: Vgf<em1(IMPC)H>/Vgf<em1(IMPC)H>
- Pcx: Pcx<tm1b(EUCOMM)Wtsi>/Pcx<+>
- Hectd2: Hectd2<tm1b(KOMP)Wtsi>/Hectd2<tm1b(KOMP)Wtsi>
- Cfap53: Cfap53<em1(IMPC)Wtsi>/Cfap53<+>
- Dync1li1: Dync1li1<m1Emcf>/Dync1li1<m1Emcf> PMID:21471385
- Crtac1: Crtac1<em1(IMPC)H>/Crtac1<em1(IMPC)H>
- Gabra2 (gamma-aminobutyric acid type A receptor subunit alpha 2): Gabra2<em1(IMPC)H>/Gabra2<em1(IMPC)H>
- Lyst: Lyst<tm1b(EUCOMM)Wtsi>/Lyst<tm1b(EUCOMM)Wtsi>
- Mrpl23: Mrpl23<em1(IMPC)H>/Mrpl23<em1(IMPC)H>
- Ddah1: Ddah1<tm2a(EUCOMM)Wtsi>/Ddah1<tm2a(EUCOMM)Wtsi>
- Pigh: Pigh<tm1.1(KOMP)Vlcg>/Pigh<+>
- Ccnd2: Ccnd2<tm1b(KOMP)Mbp>/Ccnd2<tm1b(KOMP)Mbp>
- Cstf3: Cstf3<tm2b(EUCOMM)Hmgu>/Cstf3<+>
- Lpcat2 (lysophosphatidylcholine acyltransferase 2): Lpcat2<em1(IMPC)J>/Lpcat2<em1(IMPC)J>
- Septin10: Septin10<tm1a(KOMP)Wtsi>/Septin10<+>
- Bcl7b: Bcl7b<tm1b(EUCOMM)Wtsi>/Bcl7b<tm1b(EUCOMM)Wtsi>
- Baz1a: Baz1a<tm1b(EUCOMM)Hmgu>/Baz1a<tm1b(EUCOMM)Hmgu>
- Xrcc5: Xrcc5<em1(IMPC)Ccpcz>/Xrcc5<em1(IMPC)Ccpcz>
- Nkiras1: Nkiras1<em1(IMPC)Ccpcz>/Nkiras1<em1(IMPC)Ccpcz>
- Lpin1: Lpin1<20884>/Lpin1<20884> PMID:19793967
- Adamts4 (ADAM metallopeptidase with thrombospondin type 1 motif 4): Adamts4<tm1b(EUCOMM)Hmgu>/Adamts4<tm1b(EUCOMM)Hmgu>
- Tmem116: Tmem116<tm1b(EUCOMM)Hmgu>/Tmem116<tm1b(EUCOMM)Hmgu>
- Dgkb: Dgkb<em1(IMPC)J>/Dgkb<em1(IMPC)J>
- Psen1: Psen1<tm1Tak>/Psen1<tm1Tak> PMID:15908021
- Kif3b: Kif3b<tm1b(EUCOMM)Wtsi>/Kif3b<+>
- Zmat5: Zmat5<em1(IMPC)Hmgu>/Zmat5<+>
- Kndc1: Kndc1<tm1Mnkm>/Kndc1<tm1Mnkm> PMID:28264072
- Cttnbp2: Cttnbp2<tm1b(KOMP)Wtsi>/Cttnbp2<tm1b(KOMP)Wtsi>
- Setd2: Setd2<tm1b(NCOM)Mfgc>/Setd2<tm1b(NCOM)Mfgc>
- Dym: Dym<em1(IMPC)Tcp>/Dym<em1(IMPC)Tcp>
- Xbp1: Xbp1<tm1a(EUCOMM)Wtsi>/Xbp1<+>
- Traf6: Traf6<tm2a(EUCOMM)Wtsi>/Traf6<+>
- Ifi27: Ifi27<tm1b(EUCOMM)Wtsi>/Ifi27<tm1b(EUCOMM)Wtsi>
- Ric1: Ric1<tm1a(EUCOMM)Hmgu>/Ric1<tm1a(EUCOMM)Hmgu>
- Phf7: Phf7<tm1b(EUCOMM)Hmgu>/Phf7<tm1b(EUCOMM)Hmgu>
- Ramac: Ramac<em1(IMPC)J>/Ramac<+>
- Htt: Htt<em1(IMPC)H>/Htt<+>
- Lgr5: Lgr5<em1(IMPC)Kmpc>/Lgr5<+>
- Ccl25: Ccl25<em1(IMPC)H>/Ccl25<em1(IMPC)H>
- Sp5: Sp5<tm1b(KOMP)Wtsi>/Sp5<tm1b(KOMP)Wtsi>
- Acadm: Acadm<tm1b(EUCOMM)Hmgu>/Acadm<tm1b(EUCOMM)Hmgu>
- Arf2: Arf2<tm1.1(KOMP)Wtsi>/Arf2<tm1.1(KOMP)Wtsi>
- Tfap2b (transcription factor AP-2 beta): Tfap2b<tm1b(EUCOMM)Wtsi>/Tfap2b<+>
- Akr1b8: Akr1b8<tm1.1(KOMP)Vlcg>/Akr1b8<tm1.1(KOMP)Vlcg>
- Slc24a3: Slc24a3<em1(IMPC)Kmpc>/Slc24a3<em1(IMPC)Kmpc>
- Slc22a17: Slc22a17<em1(IMPC)H>/Slc22a17<+>
- Adgrf5: Adgrf5<tm1b(KOMP)Wtsi>/Adgrf5<tm1b(KOMP)Wtsi>
- Cd300a: Cd300a<tm1b(EUCOMM)Hmgu>/Cd300a<tm1b(EUCOMM)Hmgu>
- Dnaja1: Dnaja1<tm1.1(KOMP)Vlcg>/Dnaja1<+>
- Itga8: Itga8<tm1b(KOMP)Wtsi>/Itga8<+>
- Rimklb: Rimklb<tm1.1(KOMP)Vlcg>/Rimklb<tm1.1(KOMP)Vlcg>
- Edc4: Edc4<tm1a(EUCOMM)Wtsi>/Edc4<+>
- Tmem67: Tmem67<em1(IMPC)J>/Tmem67<+>
- Nxn: Nxn<tm1a(EUCOMM)Wtsi>/Nxn<+>
- Fbrsl1: Fbrsl1<em1(IMPC)Tcp>/Fbrsl1<em1(IMPC)Tcp>
- Slc25a10 (solute carrier family 25 (mitochondrial carrier, dicarboxylate transporter), member 10): Slc25a10<tm1b(EUCOMM)Wtsi>/Slc25a10<tm1b(EUCOMM)Wtsi>
- Stxbp1: Stxbp1<tm1b(EUCOMM)Hmgu>/Stxbp1<+>
- Dock4: Dock4<em1(IMPC)Hmgu>/Dock4<em1(IMPC)Hmgu>
- Prmt9: Prmt9<em1(IMPC)J>/Prmt9<em1(IMPC)J>
- Dok4: Dok4<em1(IMPC)J>/Dok4<em1(IMPC)J>
- Trim29: Trim29<tm1a(EUCOMM)Wtsi>/Trim29<tm1a(EUCOMM)Wtsi>
- Foxb2: Foxb2<em1(IMPC)J>/Foxb2<+>
- Dpm1: Dpm1<tm1b(KOMP)Wtsi>/Dpm1<+>
- Rhbdf1 (rhomboid 5 homolog 1): Rhbdf1<tm1.1(KOMP)Vlcg>/Rhbdf1<+>
- Hpca: Hpca<em1(IMPC)H>/Hpca<em1(IMPC)H>
- Mmaa: Mmaa<em1(IMPC)J>/Mmaa<em1(IMPC)J>
- Hhipl1: Hhipl1<tm1b(KOMP)Wtsi>/Hhipl1<tm1b(KOMP)Wtsi>
- Spr (sepiapterin reductase): Spr<em1(IMPC)H>/Spr<+>
- Elmo1: Elmo1<tm1a(EUCOMM)Wtsi>/Elmo1<tm1a(EUCOMM)Wtsi>
- Bdkrb1: Bdkrb1<em1(IMPC)H>/Bdkrb1<em1(IMPC)H>
- Sbf1: Sbf1<em1(IMPC)Mbp>/Sbf1<em1(IMPC)Mbp>
- Pou2af3: Pou2af3<tm1b(NCOM)Mfgc>/Pou2af3<tm1b(NCOM)Mfgc>
- Myo1g: Myo1g<em1(IMPC)Ccpcz>/Myo1g<em1(IMPC)Ccpcz>
- Myo15a: Myo15a<tm1a(EUCOMM)Wtsi>/Myo15a<tm1a(EUCOMM)Wtsi>
- Irx3: Irx3<em2(IMPC)H>/Irx3<em2(IMPC)H>
- Ankrd60: Ankrd60<em1(IMPC)J>/Ankrd60<em1(IMPC)J>
- Tat: Tat<em1(IMPC)J>/Tat<em1(IMPC)J>
- Polq: Polq<em1(IMPC)Mbp>/Polq<em1(IMPC)Mbp>
- Ago3: Ago3<tm1a(KOMP)Wtsi>/Ago3<tm1a(KOMP)Wtsi>
- Ky: Ky<em1(IMPC)J>/Ky<em1(IMPC)J>
- Adamtsl4: Adamtsl4<em1(IMPC)J>/Adamtsl4<em1(IMPC)J>
- Adpgk (ADP-dependent glucokinase): Adpgk<tm2a(EUCOMM)Wtsi>/Adpgk<tm2a(EUCOMM)Wtsi>
- Atxn7l2: Atxn7l2<em1(IMPC)Mbp>/Atxn7l2<em1(IMPC)Mbp>
- Unk: Unk<tm1a(KOMP)Wtsi>/Unk<tm1a(KOMP)Wtsi>
- Akr1d1: Akr1d1<tm1.1(KOMP)Vlcg>/Akr1d1<tm1.1(KOMP)Vlcg>
- Gnb4: Gnb4<em1(IMPC)H>/Gnb4<em1(IMPC)H>
- Gnl1: Gnl1<em1(IMPC)Tcp>/Gnl1<em1(IMPC)Tcp>
- Chrnb4: Chrnb4<em1(IMPC)H>/Chrnb4<em1(IMPC)H>
- Decr2 (2-4-dienoyl-Coenzyme A reductase 2, peroxisomal): Decr2<tm1b(EUCOMM)Wtsi>/Decr2<tm1b(EUCOMM)Wtsi>
- Igf2bp3: Igf2bp3<em1(IMPC)J>/Igf2bp3<em1(IMPC)J>
- Tst: Tst<tm1.1(KOMP)Vlcg>/Tst<tm1.1(KOMP)Vlcg>
- Ccdc122: Ccdc122<tm1a(KOMP)Wtsi>/Ccdc122<+>
- Neurl4: Neurl4<em1(IMPC)Mbp>/Neurl4<em1(IMPC)Mbp>
- Ubtf: Ubtf<em1(IMPC)Mbp>/Ubtf<+>
- Trim56: Trim56<tm1a(EUCOMM)Wtsi>/Trim56<tm1a(EUCOMM)Wtsi>
- Kcnab2: Kcnab2<em1(IMPC)Mbp>/Kcnab2<em1(IMPC)Mbp>
- Shank1: Shank1<em1(IMPC)Mbp>/Shank1<em1(IMPC)Mbp>
- Taf5 (TATA-box binding protein associated factor 5): Taf5<em1(IMPC)J>/Taf5<+>
- Cldn12: Cldn12<tm1b(EUCOMM)Wtsi>/Cldn12<tm1b(EUCOMM)Wtsi>
- Psg16: Psg16<tm1b(KOMP)Mbp>/Psg16<tm1b(KOMP)Mbp>
- Pth1r: Pth1r<tm1a(EUCOMM)Hmgu>/Pth1r<+>
- Rnf10: Rnf10<tm1b(KOMP)Wtsi>/Rnf10<+>
- Zfp235: Zfp235<tm1b(KOMP)Wtsi>/Zfp235<tm1b(KOMP)Wtsi>
- Rras: Rras<em1(IMPC)H>/Rras<em1(IMPC)H>
- Sgms1 (sphingomyelin synthase 1): Sgms1<tm1a(EUCOMM)Wtsi>/Sgms1<tm1a(EUCOMM)Wtsi>
- Tanc2: Tanc2<em1(IMPC)Hmgu>/Tanc2<em1(IMPC)Hmgu>
- Col24a1: Col24a1<tm1b(EUCOMM)Wtsi>/Col24a1<tm1b(EUCOMM)Wtsi>
- Gng12: Gng12<em1(IMPC)J>/Gng12<em1(IMPC)J>
- Zfp711: Zfp711<em1(IMPC)J>/Zfp711<em1(IMPC)J>
- Csmd3: Csmd3<em1(IMPC)Mbp>/Csmd3<em1(IMPC)Mbp>
- Abcd3: Abcd3<em1(IMPC)J>/Abcd3<em1(IMPC)J>
- Secisbp2l: Secisbp2l<em1(IMPC)J>/Secisbp2l<em1(IMPC)J>
- Npr2: Npr2<em1(IMPC)H>/Npr2<+>
- Sel1l3: Sel1l3<em1(IMPC)J>/Sel1l3<em1(IMPC)J>
- Mthfd2: Mthfd2<tm1b(EUCOMM)Wtsi>/Mthfd2<+>
- Aldh1b1: Aldh1b1<tm2a(EUCOMM)Wtsi>/Aldh1b1<tm2a(EUCOMM)Wtsi>
- Snx3: Snx3<tm1.1(KOMP)Vlcg>/Snx3<+>
- Gmds (GDP-mannose 4, 6-dehydratase): Gmds<tm1a(KOMP)Wtsi>/Gmds<tm1a(KOMP)Wtsi>
- Klrb1: Klrb1<tm1b(EUCOMM)Wtsi>/Klrb1<tm1b(EUCOMM)Wtsi>
- Nedd4: Nedd4<tm2b(EUCOMM)Hmgu>/Nedd4<+>
- Chd2: Chd2<tm1b(EUCOMM)Hmgu>/Chd2<tm1b(EUCOMM)Hmgu>
- Hsd17b4: Hsd17b4<em1(IMPC)Tcp>/Hsd17b4<+>
- Pdcd6ip (programmed cell death 6 interacting protein): Pdcd6ip<em1(IMPC)Hmgu>/Pdcd6ip<em1(IMPC)Hmgu>
- 2310022B05Rik (RIKEN cDNA 2310022B05 gene): 2310022B05Rik<tm1a(EUCOMM)Hmgu>/2310022B05Rik<tm1a(EUCOMM)Hmgu>
- Abcb9: Abcb9<tm1b(KOMP)Wtsi>/Abcb9<tm1b(KOMP)Wtsi>
- Dguok: Dguok<em1(IMPC)J>/Dguok<em1(IMPC)J>
- Rbmx: Rbmx<tm2b(KOMP)Wtsi>/Y; Rbmx<tm2b(KOMP)Wtsi>/Rbmx<tm2b(KOMP)Wtsi>
- Slc6a7: Slc6a7<em1(IMPC)J>/Slc6a7<em1(IMPC)J>
- Cdc20: Cdc20<tm1.1(KOMP)Vlcg>/Cdc20<+>
- Pierce1: Pierce1<tm2b(EUCOMM)Wtsi>/Pierce1<tm2b(EUCOMM)Wtsi>
- Dbnl: Dbnl<tm1b(KOMP)Wtsi>/Dbnl<tm1b(KOMP)Wtsi>
- Tepsin: Tepsin<tm1b(KOMP)Wtsi>/Tepsin<tm1b(KOMP)Wtsi>
- Ppm1a: Ppm1a<tm1b(EUCOMM)Hmgu>/Ppm1a<tm1b(EUCOMM)Hmgu>
- Slc5a7: Slc5a7<tm1a(KOMP)Wtsi>/Slc5a7<+>
- Wsb2: Wsb2<tm1b(EUCOMM)Hmgu>/Wsb2<tm1b(EUCOMM)Hmgu>
- Ccdc117: Ccdc117<em1(IMPC)J>/Ccdc117<em1(IMPC)J>
- Dram1: Dram1<tm1.1(KOMP)Vlcg>/Dram1<tm1.1(KOMP)Vlcg>
- Armh4: Armh4<em1(IMPC)H>/Armh4<em1(IMPC)H>
- Bcl2l11: Bcl2l11<em1(IMPC)H>/Bcl2l11<em1(IMPC)H>
- Clcnkb: Clcnkb<em1(IMPC)Mbp>/Clcnkb<em1(IMPC)Mbp>
- Ube2o: Ube2o<tm1.1(KOMP)Mbp>/Ube2o<+>

Phenotype: increased grip strength
greater ability to grasp and hold objects, often measured as time spent hanging from an object or wire
Identifier: MP:0010052
Parent terms: is a abnormal grip strength
